# Ehlers-Danlos syndrome spondylodysplastic type 1

Organism: Rattus norvegicus
Source: Alliance of Genome Resources disease annotations
Evidence codes: IEA electronic annotation

An Ehlers-Danlos syndrome that is characterized by short stature, developmental anomalies of the forearm bones and elbow, and bowing of extremities, in addition to the classic stigmata of Ehlers-Danlos syndrome, including joint laxity, skin hyperextensibility, and poor wound healing and that has material basis in homozygous or compound heterozygous mutation in the B4GALT7 gene on chromosome 5q35.

Associated genes (1):
- B4galt7 (beta-1,4-galactosyltransferase 7): implicated via orthology, IEA based on B4GALT7 (Hsa)

Identifier: DOID:0080738
Synonyms: B4GALT7-related condition; defective biosynthesis of PDS; defective biosynthesis of proteodermatan sulfate; dermatan sulfate proteoglycan; EDSP1; EDSSLA
Parent terms: is a autosomal recessive disease; is a Ehlers-Danlos syndrome
